Organism: Mus musculus
Source: miEAA, miRWalk GO mature

microRNAs (7):
mmu-miR-136-5p, mmu-miR-149-5p, mmu-miR-24-3p, mmu-miR-301b-3p, mmu-miR-34b-5p, mmu-miR-541-5p, mmu-miR-7b-5p

microRNA set: GO0018026 peptidyl lysine monomethylation
